tumor necrosis factor receptor activity (GO:0005031)
Mus musculus, miEAA, GO Annotations indirect mature

microRNAs (18):
mmu-miR-1941-5p mmu-miR-23a-3p mmu-miR-23b-3p mmu-miR-3069-3p mmu-miR-3095-3p mmu-miR-3102-3p mmu-miR-329-3p mmu-miR-362-3p mmu-miR-377-3p mmu-miR-378a-3p mmu-miR-466f-3p mmu-miR-466g mmu-miR-466i-3p mmu-miR-466m-3p mmu-miR-466o-3p mmu-miR-511-5p mmu-miR-705 mmu-miR-92a-2-5p
